Organism: Homo sapiens
Source: Harmonizome dataset GO Biological Process Annotations 2023
Set type: biological process
Association: gene-biological process associations from curated gene annotations
Measurement: association by literature curation

Genes (19):
- ATP1A1 (ATPase Na+/K+ transporting subunit alpha 1)
- CACNA1C (calcium voltage-gated channel subunit alpha1 C)
- CACNA1D (calcium voltage-gated channel subunit alpha1 D)
- CACNA1G (calcium voltage-gated channel subunit alpha1 G)
- CACNA2D1 (calcium voltage-gated channel auxiliary subunit alpha2delta 1)
- CAMK2D (calcium/calmodulin dependent protein kinase II delta)
- FGF12 (fibroblast growth factor 12)
- GSN (gelsolin)
- KCNE1 (potassium voltage-gated channel subfamily E regulatory subunit 1)
- KCNE2 (potassium voltage-gated channel subfamily E regulatory subunit 2)
- KCNJ2 (potassium inwardly rectifying channel subfamily J member 2)
- PIK3CA (phosphatidylinositol-4,5-bisphosphate 3-kinase catalytic subunit alpha)
- PKP2 (plakophilin 2)
- SCN1A (sodium voltage-gated channel alpha subunit 1)
- SCN1B (sodium voltage-gated channel beta subunit 1)
- SCN2B (sodium voltage-gated channel beta subunit 2)
- SCN3B (sodium voltage-gated channel beta subunit 3)
- SCN4B (sodium voltage-gated channel beta subunit 4)
- SCN5A (sodium voltage-gated channel alpha subunit 5)

Set: cardiac muscle cell contraction
The actin filament-based process in which cytoplasmic actin filaments slide past one another resulting in contraction of a cardiac muscle cell. (Gene Ontology, GO_0086003)
Link: http://amigo.geneontology.org/amigo/term/GO_0086003
